# trans-Golgi network membrane

Organism: Candidozyma auris
Source: Gene Ontology annotations
Aspect: cellular component
Evidence codes: IEA electronic annotation

The lipid bilayer surrounding any of the compartments that make up the trans-Golgi network.

Genes annotated directly (1):
- B9J08_003885: located in, IEA

Identifier: GO:0032588
Synonyms: trans Golgi network membrane
Parent terms: is a organelle membrane; part of trans-Golgi network
